Organism: Rattus norvegicus
Source: miEAA, miRWalk GO mature

microRNAs (5):
rno-miR-1-3p, rno-miR-145-5p, rno-miR-290, rno-miR-292-5p, rno-miR-338-3p

microRNA set: GO0005743 mitochondrial inner membrane
